Organism: Homo sapiens
Source: GeneSigDB
Tissue: Leukemia
Study organism: Human
Platform: Custom cDNA Array
Source paper: PMID 12873988, Table11

Genes (20):
- PYGL (glycogen phosphorylase L)
- SLPI (secretory leukocyte peptidase inhibitor)
- DEFA1 (defensin alpha 1)
- LDHA (lactate dehydrogenase A)
- GK (glycerol kinase)
- HK3 (hexokinase 3)
- GNG10 (G protein subunit gamma 10)
- ETS2 (ETS proto-oncogene 2, transcription factor)
- CD44 (CD44 molecule (IN blood group))
- ENO1 (enolase 1)
- TLR5 (toll like receptor 5)
- NAIP (NLR family apoptosis inhibitory protein)
- SNX3 (sorting nexin 3)
- ADM (adrenomedullin)
- ALPL (alkaline phosphatase, biomineralization associated)
- FCGR1A (Fc gamma receptor Ia)
- FCER1G (Fc epsilon receptor Ig)
- CD48 (CD48 molecule)
- CD59 (CD59 molecule (CD59 blood group))
- RNF10 (ring finger protein 10)

Signature: Leukemia_Pellagatti03_33genes
Table 1. List of the genes up-regulated by greather than or equal to 3.5-fold in the majority of PV patients
